Gene list: Pancreas Female 50-59
Species: Homo sapiens
Database: Enrichr library GTEx Tissues V8 2023
Set type: genes expressed above or below average in a tissue or tissue sample
Resource: https://gtexportal.org/home/

Up-regulated or higher (100):
SLC39A5, AMY2A, CTRL, CTRB1, GATM, AMY1B, RBPJL, CLPS, ERP27, TMED6, RNF186, INS, AQP8, SLC30A8, PGGHG, TPST2, PTF1A, GUCA1C, GPHA2, PRSS2, CLPSL1, GNMT, SPINK1, BHLHA15, SLC4A4,
LGALS2, OR10G6, IL22RA1, SYCN, GCG, NR5A2, FKBP11, CPB1, PNLIPRP1, OR6M1, AMY2B, ERICH5, KCNK16, CFTR, TMEM97, CEACAM16, GPR119, CUZD1, LHFPL5, PNLIP, CLPSL2, FUT1, MNX1, SCTR, PKHD1,
ONECUT1, CELA3A, SEL1L, OR10G4, AMY1A, CPA2, PLA2G1B, AQP12A, KIRREL2, CELA2B, SLC38A5, FBXW12, PRSS1, CELA3B, GLP1R, CEL, SLC16A12, G6PC2, PDX1, TECPR1, OR8D4, CTRC, AMY1C, PRSS3, AQP12B,
PRDX4, CTRB2, AKR7A3, GPR150, CHST4, LENG9, GRPR, GP2, ANXA4, EPB41L4B, KLK1, CPA1, CELA2A, REG1A, FAM3B, ERO1B, SLC43A1, CLDN10, HOMER2, SERPINI2, PDIA2, PNLIPRP2, SLC30A2, OR4D5, IAPP
